# mitochondrial DNA depletion syndrome 7

Organism: Xenopus laevis
Source: Alliance of Genome Resources disease annotations
Evidence codes: IEA electronic annotation

A mitochondrial DNA depletion syndrome that is characterized by progressive ataxia, hypotonia, hyporeflexia, athetosis and sensory impairment and has material basis in autosomal recessive homozygous or compound heterozygous mutation in the C10ORF2 gene, which encodes the twinkle and twinky proteins, on chromosome 10q24.

Associated genes (1):
- twnk.L (twinkle mtDNA helicase L homeolog): implicated via orthology, IEA based on TWNK (Hsa)

Identifier: DOID:0080126
Synonyms: infantile onset spinocerebellar ataxia; IOSCA; mitochondrial DNA depletion syndrome 7 (hepatocerebral type); MITOCHONDRIAL HEPATOPATHY; MTDPS7; OHAHA syndrome
Parent terms: is a autosomal recessive cerebellar ataxia; is a Mitochondrial DNA Depletion Syndrome, Hepatocerebral Form, Autosomal Recessive
